Organism: Canis lupus familiaris
Source: Gene Ontology annotations
Aspect: molecular function
Evidence codes: IEA electronic annotation

Genes annotated directly (1):
- RPS6KA5 (ribosomal protein S6 kinase A5): enables, IEA

GO term: histone H3S28 kinase activity
Catalysis of the reaction: histone H3-serine (position 28) + ATP = histone H3-phosphoserine (position 28) + ADP. This reaction is the addition of a phosphate group to the serine residue at position 28 of histone H3.
Identifier: GO:0044022
Synonyms: histone kinase activity (H3-S28 specific); histone serine kinase activity (H3-S28 specific); histone-serine kinase activity (H3-S28 specific)
Parent terms: is a protein serine/threonine kinase activity; is a histone H3 kinase activity
